# GDC-0068

Organism: Homo sapiens
Source: DSigDB
Evidence: ChEMBL activity

Targets (1):
- AKT1 (AKT serine/threonine kinase 1)
